# Cohesin Loading onto Chromatin

Organism: Rattus norvegicus
Source: Reactome, Enrichment Map gene sets
Note: members projected from human orthologs

Genes (10):
Mau2, Nipbl, Pds5a, Pds5b, Rad21, Smc1a, Smc3, Stag1, Stag2, Wapl

Identifier: R-RNO-2470946.1
